Cell type: Mesoderm cell, Peripheral blood
Species: Homo sapiens
Database: CellMarker 2.0
Cell Ontology: CL:0000222
Papers: NFATc1+CD31+CD45- circulating multipotent stem cells derived from human endocardium and their therapeutic potential. Biomaterials 2019 (PMID 31865194)
Tissue: Peripheral blood
Condition: normal

Marker genes (1):
- MIXL1 (Mix paired-like homeobox): experiment (PMID 31865194)
